Organism: Homo sapiens
Source: miEAA, NPInter mature

microRNAs (119):
- hsa-miR-888-3p
- hsa-miR-876-5p
- hsa-miR-126-3p
- hsa-miR-450b-3p
- hsa-miR-509-3p
- hsa-miR-137-3p
- hsa-miR-767-3p
- hsa-miR-548o-3p
- hsa-miR-4268
- hsa-miR-548s
- hsa-miR-379-3p
- hsa-miR-548b-3p
- hsa-miR-708-3p
- hsa-miR-20a-3p
- hsa-miR-616-3p
- hsa-miR-1245a
- hsa-miR-582-3p
- hsa-miR-132-3p
- hsa-miR-4307
- hsa-miR-3182
- hsa-miR-519e-3p
- hsa-miR-548i
- hsa-miR-892a
- hsa-miR-1237-3p
- hsa-miR-1538
- hsa-miR-3118
- hsa-miR-1206
- hsa-miR-134-5p
- hsa-miR-615-3p
- hsa-miR-3120-3p
- hsa-miR-192-3p
- hsa-miR-146a-3p
- hsa-miR-188-3p
- hsa-miR-548n
- hsa-miR-762
- hsa-miR-942-5p
- hsa-miR-151a-3p
- hsa-miR-139-3p
- hsa-miR-26a-2-3p
- hsa-miR-943
- hsa-miR-3130-3p
- hsa-miR-892c-3p
- hsa-miR-3148
- hsa-miR-921
- hsa-miR-147a
- hsa-miR-4328
- hsa-miR-124-3p
- hsa-miR-212-3p
- hsa-miR-1205
- hsa-miR-205-3p
- hsa-miR-199a-3p
- hsa-miR-548h-5p
- hsa-miR-138-2-3p
- hsa-miR-518a-3p
- hsa-miR-4676-3p
- hsa-miR-338-3p
- hsa-miR-873-5p
- hsa-miR-1825
- hsa-miR-96-3p
- hsa-miR-512-3p
- hsa-miR-182-3p
- hsa-miR-935
- hsa-miR-1285-3p
- hsa-miR-452-3p
- hsa-miR-144-3p
- hsa-miR-16-1-3p
- hsa-miR-492
- hsa-miR-3167
- hsa-miR-15b-5p
- hsa-miR-548d-3p
- hsa-miR-433-3p
- hsa-miR-1184
- hsa-miR-551b-3p
- hsa-miR-527
- hsa-miR-607
- hsa-miR-548w
- hsa-miR-559
- hsa-miR-1279
- hsa-miR-4299
- hsa-miR-3136-5p
- hsa-miR-509-3-5p
- hsa-miR-155-3p
- hsa-miR-548c-3p
- hsa-miR-320c
- hsa-miR-495-3p
- hsa-miR-32-3p
- hsa-miR-199b-3p
- hsa-miR-454-3p
- hsa-miR-1323
- hsa-miR-3065-3p
- hsa-miR-592
- hsa-miR-744-3p
- hsa-miR-9-5p
- hsa-miR-186-3p
- hsa-miR-4297
- hsa-miR-494-3p
- hsa-miR-19a-3p
- hsa-miR-591
- hsa-miR-409-3p
- hsa-miR-548u
- hsa-miR-548q
- hsa-miR-493-3p
- hsa-miR-302b-3p
- hsa-miR-548a-5p
- hsa-miR-101-3p
- hsa-miR-1248
- hsa-miR-3173-3p
- hsa-miR-4318
- hsa-miR-515-3p
- hsa-miR-4276
- hsa-miR-513a-3p
- hsa-miR-1278
- hsa-miR-26a-1-3p
- hsa-miR-373-3p
- hsa-miR-217-5p
- hsa-miR-544a
- hsa-miR-548j-5p
- hsa-miR-302c-3p
- hsa-miR-302d-3p

microRNA set: LSM14A
